Organism: Xenopus laevis
Source: Alliance of Genome Resources disease annotations
Evidence codes: IEA electronic annotation

Associated genes (2):
- snap25.L (synaptosome associated protein 25kDa L homeolog): implicated via orthology, IEA based on SNAP25 (Hsa)
- snap25.S (synaptosome associated protein 25kDa S homeolog): implicated via orthology, IEA based on SNAP25 (Hsa)

Disease: developmental and epileptic encephalopathy 117
A developmental and epileptic encephalopathy that is characterized by global developmental delay, hypotonia, delayed walking or inability to walk, and variably impaired intellectual development with poor or absent speech and that has material basis in heterozygous mutation in the SNAP25 gene on chromosome 20p11.
Identifier: DOID:0110683
Synonyms: CMS18; congenital myasthenic syndrome 18; congenital myasthenic syndrome 18 with intellectual disability and ataxia; DEE117
Parent terms: is a autosomal dominant disease; is a physical disorder; is a developmental and epileptic encephalopathy; is a congenital myasthenic syndrome
